# abnormal T follicular helper cell physiology

Organism: Mus musculus
Source: Mouse Genome Informatics, Mammalian Phenotype annotations of single-gene genotypes

any functional anomaly of a CD4-positive, CXCR5-positive, CCR7-negative alpha-beta T cell located in follicles of secondary lymph nodes that expresses high levels of BCL-6, ICOS and PD1 and stimulate follicular B cells to undergo class-switching and antibody production

Genes whose perturbation gives this phenotype (2):
- Cd274 (CD274 antigen): Cd274<tm1Lpc>/Cd274<tm1Lpc> PMID:21061440
- Rc3h1 (RING CCCH (C3H) domains 1): Rc3h1<san>/Rc3h1<+> PMID:22700722

Identifier: MP:0010189
Parent terms: is a abnormal CD4-positive, alpha-beta T cell physiology
